Kinase: PRKCB (protein kinase C beta)
Species: Homo sapiens
Database: KEA3, STRING.bind library
Content: physical partners from STRING

Interacting proteins (44):
- PLCB3 (phospholipase C beta 3)
- GNA11 (G protein subunit alpha 11)
- PLA2G4C (phospholipase A2 group IVC)
- ITGB1 (integrin subunit beta 1)
- PLA2G4F (phospholipase A2 group IVF)
- PLA2G4B (phospholipase A2 group IVB)
- SYT14 (synaptotagmin 14)
- PRKCE (protein kinase C epsilon)
- ITGB3 (integrin subunit beta 3)
- PLCB4 (phospholipase C beta 4)
- PLA2G4A (phospholipase A2 group IVA)
- PDZD2 (PDZ domain containing 2)
- ITGB4 (integrin subunit beta 4)
- PARD3B (par-3 family cell polarity regulator beta)
- PLCB2 (phospholipase C beta 2)
- A1BG-AS1 (A1BG antisense RNA 1)
- PLA2G4E (phospholipase A2 group IVE)
- ITGB7 (integrin subunit beta 7)
- ITGB5 (integrin subunit beta 5)
- DLG5 (discs large MAGUK scaffold protein 5)
- PKN1 (protein kinase N1)
- LNX1 (ligand of numb-protein X 1)
- NCAM1 (neural cell adhesion molecule 1)
- PRKCQ (protein kinase C theta)
- MYO3A (myosin IIIA)
- PRKCG (protein kinase C gamma)
- PRKCA (protein kinase C alpha)
- PLA2G4D (phospholipase A2 group IVD)
- AKAP5 (A-kinase anchoring protein 5)
- PARD3 (par-3 family cell polarity regulator)
- RHOA (ras homolog family member A)
- EIF6 (eukaryotic translation initiation factor 6)
- PRKCH (protein kinase C eta)
- ITGB8 (integrin subunit beta 8)
- GNAZ (G protein subunit alpha z)
- PATJ (PATJ crumbs cell polarity complex component)
- SDK1 (sidekick cell adhesion molecule 1)
- MYO3B (myosin IIIB)
- PRKCD (protein kinase C delta)
- PLD1 (phospholipase D1)
- GNAQ (G protein subunit alpha q)
- MPDZ (multiple PDZ domain crumbs cell polarity complex component)
- PLCB1 (phospholipase C beta 1)
- ITGB6 (integrin subunit beta 6)
